Organism: Homo sapiens
Source: Gene Ontology annotations
Aspect: biological process
Further genes annotated only to more specific terms: 427
Evidence codes: IBA biological aspect of ancestor; IDA direct assay; IEA electronic annotation; IMP mutant phenotype; ISS sequence or structural similarity

Genes annotated directly (9):
- CD68 (CD68 molecule): involved in, IBA
- TSPAN10 (tetraspanin 10): involved in, IDA (has input ADAM10; occurs in late endosome) PMID:23091066
- CSRP3 (cysteine and glycine rich protein 3): involved in, IMP (occurs in heart; has input TCAP; has target end location Z disc) PMID:12507422; IEA
- RAB11A (RAB11A, member RAS oncogene family): involved in, IMP (occurs in mitotic spindle pole; has input DYNC1I1; occurs in mitotic spindle pole; has input IKBKG) PMID:24561039
- LAMP3 (lysosome associated membrane protein 3): involved in, IBA
- LAMP5 (lysosome associated membrane protein 5): involved in, IBA
- LAMP1 (lysosome associated membrane protein 1): involved in, IMP (has input DCTN1; occurs in cytolytic granule) PMID:23632890; IBA
- IFT122 (intraflagellar transport 122): involved in, ISS
- TSPAN17 (tetraspanin 17): involved in, IDA (has input ADAM10; occurs in late endosome) PMID:23091066

GO term: establishment of protein localization to organelle
The directed movement of a protein to a specific location on or in an organelle. Encompasses establishment of localization in the membrane or lumen of a membrane-bounded organelle.
Identifier: GO:0072594
Synonyms: establishment of protein localisation to organelle
Parent terms: is a establishment of protein localization
Child terms with annotated genes: protein import into nucleus (94); protein transmembrane import into intracellular organelle (42); protein insertion into mitochondrial membrane (19); ubiquitin-dependent endocytosis (6); establishment of protein localization to chromosome (16); establishment of protein localization to endoplasmic reticulum (197); establishment of protein localization to peroxisome (21); establishment of protein localization to vacuole (54); protein targeting to Golgi apparatus (3)
